# MIDOSTAURIN

Organism: Homo sapiens
Source: Enrichr library DGIdb Drug Targets 2024
Set type: protein targets of a drug or compound
Resource: https://dgidb.org/

Genes (27):
CBL FGFR1 FGFR3 FLT3 IDH2 JAK1 JAK2 JAK3 KDR KIT NPM1 NTRK3 PDGFRA PDGFRB PRKCA PRKCB PRKCD PRKCE PRKCG PRKCH PRKCI PRKCQ PRKCZ PRKD1 PRKD3
STK32B YES1
